Organism: Saccharomyces cerevisiae S288C
Source: Gene Ontology annotations
Aspect: molecular function
Evidence codes: IBA biological aspect of ancestor

Genes annotated directly (1):
- BPH1 (Bph1p): enables, IBA

GO term: sphingomyelin phosphodiesterase activator activity
Binds to and increases the activity of the enzyme sphingomyelin phosphodiesterase.
Identifier: GO:0016230
Synonyms: neutral sphingomyelinase activator
Parent terms: is a lipase activator activity
